Organism: Homo sapiens
Source: ChEA3 tissue library, urinary
Content: genes co-expressed with the factor in samples of this tissue

Co-expressed genes (300):
CWC22 GTF2E1 NIF3L1 MSH2 MTIF2 PPAT NUP54 TAFA4 GLMN NDUFAF7 KYAT3 NANOGP2 FKBP1B WDCP HSPD1 SYT6 ZFP69B STK26 KLHL23 WDR75 METTL18 MOB4 POLR3G HESX1 LRRC40
TMA16 ANP32E TRIM71 SLC39A10 ZNF670 AP1S2 ENOPH1 SSB XRCC5 NOAZFP DPPA2 ETAA1 TTC27 TADA1 TUNAR LARP7 GRID2 KBTBD8 USP44 PMS1 TIMCC MTF2 HSP90AB1 TERF1 CRIPTO
DPH5 RAB28 M1AP FASTKD2 PROKR1 ATG4C MND1 MRPL19 NLN RPL39L DNMT3B IWS1 SLC16A1 SUMO1 CDK7 L1TD1 COMMD2 CENPH FXR1 UBE2K NAE1 DARS1 DESI2 VRK1 EXOSC9
ZNF501 SOX2 METTL5 NANOGP8 RP11-277E18.2 SINHCAF TRMT10C C2orf69 CHAC2 NPM1 CNBP PRIM1 MPHOSPH10 MRPS9 CCDC172 DEPDC1B MSANTD3-TMEFF1 CNMD CAMKV MARS2 G3BP2 LRPPRC ZFP42 SEPHS1 GUCA1A
GCA AKIRIN1 BUB1B IQCB1 UBA3 TRMT10A LIN28A ANOS1 PDCD10 NFXL1 LRAT BBS7 SLC7A3 RBM34 PNPLA5 GRPR FGFBP3 RP11-640N20.6 SMARCA5 NUDCD1 GABRA5 RCHY1 VRTN NLGN4X NAP1L3
BCAS2 LRRN1 TSN ALG6 ADD2 MMADHC SRP9 EEF1E1 PRPF40A DDX20 CACNG7 POU5F1 ASNSD1 DPPA5 SS18L2 ZNF691 CFAP95 NKAIN1 ZFP69 OLA1 IGSF1 OSBPL11 UCMA NSL1 TIGD4
MIX23 PCNP KCTD8 HAUS1 PMEL CCNG1 CDCA7L GET1P1 NIFK ASTE1 RFC4 TSEN15 CPNE9 NR6A1 SALL2 GYG2 RP5-1155K23.4 CWC27 DHX15 PPP1CC CCDC181 AASS C4orf46 POLR2B FAM131B
WDHD1 ZNF35 NUFIP1 GH2 C1orf94 ZC3H15 DDX1 RP11-359E7.3 CCDC63 USO1 DPPA4 MRPL47 OPTC FASTKD1 ZSCAN10 TTC32 MSL3B PROK2 UGP2 HNRNPA1 GPR176 TDP1 OTX2 CYP2A13 MTA3
NUCKS1 PTPRZ1 TRMT61B GORAB PHOSPHO2 HES3 SLC27A6 RMP64 AC125232.1 RP11-366M4.11 BTF3L4 SET RBM45 PSMD1 LSM6 ADSS2 TRMT1L NUCLEOLIN IGF2BP3 NCBP2 PPM1J MYNN PLRG1 CAMKMT ORC3
PHC1 RPE CPSF3 MSH6 ZBBX SYNDIG1L PSIP1 RP11-343H5.4 GTF3C3 CHRNA9 CRABP1 THUMPD2 OPA1 ANAPC10 ACP1 GNPAT MRPL3 SMARCAD1 FEZF1 CENPVL1 RP11-141O19.1 PSMD14 ORC2 GGPS1 CTD-2561J22.3
ZDHHC22 TBCE COQ2 KIF5C RND2 WDR43 CTPS2 VASH2 ZMYM1 RUMY4 PAICS TSLIG2 GPR19 HLTF PLCH1 MRPL44 ZNF281 GABRB3 CCKBR SRBD1 NUDT11 UCHL5 TMEM183A CRYBA4 MLF1
RIT2 RSL24D1 PARS2 NDUFAF4 AGPAT5 DLGAP5 ELMOD2 FASTKD3 CHMP2B E2F6 CTD-2537I9.19 OSGEPL1 PPIG LIN9 C13orf42 DPPA3 PRKCI G2E3 DPY30 CYP26A1 HSPE1-MOB4 LHFPL1 RTRAF CCNJ SSX2IP

Transcription factor: CEBPZ (CCAAT enhancer binding protein zeta)
